Organism: Rattus norvegicus
Source: Rat Genome Database disease ontology annotations
Evidence codes: ISO sequence orthology

Genes annotated directly (1):
- Kmt2b (lysine methyltransferase 2B): ISO from OMIM; ISO from ClinVar PMID:25741868

Disease: dystonia 28, childhood-onset
A dystonia characterized by onset of progressive dystonia in the first decade of life resulting in gait upper limbs, neck, and orofacial region difficulties, elongated face with bulbous nose, some have abnormal eye movements and potential delayed motor and/or cognitive development with mild intellectual disability that has material basis in heterozygous mutation in the KMT2B gene on chromosome 19p13.
Identifier: DOID:0060936
Synonyms: DYT28
Parent terms: is a autosomal dominant disease; is a dystonia
